GO term: positive regulation of bone mineralization involved in bone maturation
Species: Homo sapiens
Database: Gene Ontology annotations
Description: Any process that activates or increases the frequency, rate or extent of bone mineralization involved in bone maturation.
Identifier: GO:1900159
Synonyms: up regulation of bone mineralization involved in bone maturation; up-regulation of bone mineralization involved in bone maturation; upregulation of bone mineralization involved in bone maturation
Parent terms: is a positive regulation of bone mineralization
Regulates: positively regulates bone mineralization involved in bone maturation
Aspect: biological process
Evidence codes: IDA direct assay; IEA electronic annotation; ISS sequence or structural similarity

Genes annotated directly (3):
- ACTN3 (actinin alpha 3): involved in, IEA
- BMP2 (bone morphogenetic protein 2): involved in, IDA PMID:16433617
- LTF (lactotransferrin): involved in, ISS
